Organism: Rattus norvegicus
Source: Gene Ontology annotations
Aspect: biological process
Evidence codes: ISS sequence or structural similarity

Genes annotated directly (1):
- Jmjd8 (jumonji domain containing 8): involved in, ISS

GO term: regulation of pyruvate kinase activity
Any process that modulates the frequency, rate or extent of pyruvate kinase activity.
Identifier: GO:1903302
Synonyms: regulation of ATP:pyruvate 2-O-phosphotransferase activity; regulation of phosphoenol transphosphorylase activity; regulation of phosphoenolpyruvate kinase activity
Parent terms: is a regulation of transferase activity
